Organism: Gallus gallus
Source: Gene Ontology annotations
Aspect: biological process
Evidence codes: ISS sequence or structural similarity

Genes annotated directly (1):
- GPC1 (glypican 1): involved in, ISS

GO term: positive regulation of skeletal muscle satellite cell differentiation
Any process that activates or increases the frequency, rate or extent of satellite cell differentiation.
Identifier: GO:1902726
Synonyms: up regulation of satellite cell differentiation; up-regulation of satellite cell differentiation; upregulation of satellite cell differentiation
Parent terms: is a positive regulation of skeletal muscle cell differentiation
Regulates: positively regulates skeletal muscle satellite cell differentiation
